Gene list: LINC01900
Species: Homo sapiens
Database: Enrichr library lncHUB lncRNA Co-Expression
Set type: genes whose expression correlates most with the named gene across public RNA-seq samples
Resource: https://amp.pharm.mssm.edu/lnchub/

Genes (100):
TM4SF5, SLC27A5, AKR1C4, APOC3, RDH16, C4BPB, F7, OTC, APOC4, AMBP, CFHR2, ITIH1, HAO1, PLA2G12B, ITIH4, PLGLB1, THPO, RIDA, SAA4, ARG1, APOC1, APOC2, CFHR1, GOLT1A, GLYCTK,
SERPINA11, AGXT, MST1, C8G, PON1, MASP2, SARDH, SERPINC1, PXMP2, A1BG, PRAP1, SLC38A3, MTHFS, PLGLB2, ZNF511-PRAP1, TFR2, TCP10L, CCL16, SULT1A2, PROC, HPX, KLKB1, ACOT12, SLC13A5, FETUB,
SMLR1, FUOM, SERPINF2, ASGR2, APOA1, NR1I3, ETFB, ST20-MTHFS, SPP2, F2, SPRYD4, LEAP2, C8B, MAT1A, SERPINA4, HP, GAMT, RBP4, ABCG5, F12, HSPB9, F9, ASPDH, ITIH3, APOM,
PFKFB1, HAAO, IL27, ALB, PIPOX, ANG, OXER1, APOC4-APOC2, APOH, GALK1, CPB2, F10, UPB1, CA5A, HPR, ABCG8, VTN, FTCD, GCKR, SERPINA10, SLC10A1, GPLD1, CYP7A1, C17orf100, ASGR1
